cyclin-dependent protein kinase activity
Aspergillus nidulans FGSC A4, Gene Ontology annotations

Cyclin-dependent catalysis of the phosphorylation of an amino acid residue in a protein, usually according to the reaction: a protein + ATP = a phosphoprotein + ADP.

Identifier: GO:0097472
Parent terms: is a protein kinase activity
Child terms with annotated genes: cyclin-dependent protein serine/threonine kinase activity (9)
Aspect: molecular function
Evidence codes: IEA electronic annotation

Genes annotated directly (1):
- kin28 (TFIIH complex serine/threonine-protein kinase subunit KIN28): enables, IEA

Further genes annotated to more specific terms (8):
ANIA_06044, ANIA_01867, ptkA, ANIA_08190, ssn3, ANIA_08261, nimX, ANIA_00699
